Organism: Homo sapiens
Source: Enrichr library GO Biological Process 2026
Set type: genes annotated to a Gene Ontology biological process
Resource: http://www.geneontology.org/

Genes (9):
- CRB2 (crumbs cell polarity complex component 2)
- FOXA2 (forkhead box A2)
- LHX1 (LIM homeobox 1)
- OSR1 (odd-skipped related transcription factor 1)
- OTX2 (orthodenticle homeobox 2)
- POGLUT1 (protein O-glucosyltransferase 1)
- RACK1 (receptor for activated C kinase 1)
- SCX (scleraxis bHLH transcription factor)
- TENM4 (teneurin transmembrane protein 4)

Set: Regulation of Gastrulation (GO:0010470)
